GO term: nuclear lumen
Species: Aspergillus nidulans FGSC A4
Database: Gene Ontology annotations
Description: The volume enclosed by the nuclear inner membrane.
Identifier: GO:0031981
Parent terms: is a intracellular organelle lumen; part of nucleus
Child terms with annotated genes: nuclear exosome (RNase complex) (10); nuclear chromosome (84); nucleoplasm (153); nucleolus (199); nuclear matrix (2); nuclear periphery (29)
Aspect: cellular component
Further genes annotated only to more specific terms: 395
Evidence codes: IEA electronic annotation

Genes annotated directly: located in, IEA (6):
ANIA_02105, ANIA_03933, ANIA_05899, ANIA_06165, ANIA_06827, ANIA_07308
